# basal ganglia cerebrovascular disease

Organism: Homo sapiens
Source: Rat Genome Database disease ontology annotations
Evidence codes: IAGP association of genotype and phenotype

A pathological condition caused by impaired blood flow in the basal regions of cerebral hemispheres (BASAL GANGLIA), such as INFARCTION; HEMORRHAGE; or ISCHEMIA in vessels of this brain region including the lateral lenticulostriate arteries. Primary clinical manifestations include involuntary movements (DYSKINESIAS) and muscle weakness (HEMIPARESIS).

Genes annotated directly (1):
- IFIH1 (interferon induced with helicase C domain 1): IAGP from ClinVar PMID:30965144

Further genes annotated to more specific terms (1):
- GSN (gelsolin)

Identifier: DOID:10991
Synonyms: Basal Ganglia Vascular Disease; basal ganglia vascular diseases; Lenticulostriate Vascular Disease; Lenticulostriate Vascular Diseases; Lenticulostriate Vasculopathies; Lenticulostriate Vasculopathy
Parent terms: is a cerebrovascular disease; is a basal ganglia disease
Child terms with annotated genes: Basal Ganglia Hemorrhage (1)
